Classical-like Ehlers-Danlos syndrome type 2
Homo sapiens, Orphanet rare diseases and associated genes

A rare systemic disease characterized by generalized joint hypermobility with recurrent joint dislocations, redundant and hyperextensible skin with poor wound healing and abnormal scarring, easy bruising, and osteopenia/osteoporosis. Additional manifestations include hypotonia, delayed motor development, foot deformities, prominent superficial veins in the chest region, vascular complications (like mitral valve prolapse and aortic root dilation), hernias, dental anomalies, scoliosis, and facial dysmorphisms (like high palate, micrognathia, narrow palate). Mode of inheritance is autosomal recessive.

Identifier: ORPHA:536532
Parent terms: is a Primary bone dysplasia with decreased bone density; is a Ehlers-Danlos syndrome

Associated genes (1):
- AEBP1 (AE binding protein 1): disease-causing germline mutation(s) (loss of function), PMID:30759870
